Compound: QUISQUALATE
Species: Homo sapiens
Database: Probes & Drugs

Targets (7):
- GRM2 (glutamate metabotropic receptor 2): biochemical pActivity 6.56
- GRIK4 (glutamate ionotropic receptor kainate type subunit 4): biochemical pActivity 8.19
- GRIN1 (glutamate ionotropic receptor NMDA type subunit 1): biochemical pActivity 6.59
- GRM3 (glutamate metabotropic receptor 3): biochemical pActivity 5.91
- GRM1 (glutamate metabotropic receptor 1): biochemical pActivity 7.52
- GRM5 (glutamate metabotropic receptor 5): biochemical pActivity 7.53
- FOLH1 (folate hydrolase 1): biochemical pActivity 5.02
